Organism: Homo sapiens
Source: GenCC gene-disease validity submissions

Genes (1):
- NLRP3 (NLR family pyrin domain containing 3): supportive (autosomal dominant, Orphanet) PMID:11687797

Disease: Muckle-Wells syndrome
Identifier: MONDO:0008633
